Disease: Waardenburg syndrome type 2E
Species: Homo sapiens
Database: Alliance of Genome Resources disease annotations
Description: A Waardenburg syndrome characterized by pigmentary abnormalities of the hair, skin, and eyes, congenital sensorineural hearing loss, and absence of lateral displacement of the inner canthus of each eye that has material basis in heterozygous mutations in the SOX10 gene on chromosome 22q13.
Identifier: DOID:0110956
Synonyms: hypogonadotropic hypogonadism with anosmia and deafness, with or without hypopigmentation; Waardenburg Syndrome Type 2E, With Neurologic Involvement; Waardenburg syndrome type 2E, with or without neurologic involvement; Waardenburg Syndrome Type 2E, Without Neurologic Involvement; Waardenburg syndrome type IIE; WS2E
Parent terms: is a Waardenburg Syndrome Type 2
Evidence codes: IAGP association of genotype and phenotype

Associated genes (1):
- SOX10 (SRY-box transcription factor 10): implicated, IAGP PMID:25817900; IAGP PMID:21965087; IAGP
